Organism: Homo sapiens
Source: Harmonizome dataset PFOCR Pathway Figure Associations 2024
Set type: pathway
Association: protein-pathway associations extracted from figures in published literature
Measurement: association by literature curation

Genes (7):
- PHGDH (phosphoglycerate dehydrogenase)
- PSAT1 (phosphoserine aminotransferase 1)
- PSPH (phosphoserine phosphatase)
- SHMT1 (serine hydroxymethyltransferase 1)
- SHMT2 (serine hydroxymethyltransferase 2)
- TES (testin LIM domain protein)
- TF (transferrin)

Set: PMC10138370__F6
GCN2/eIF2A/ATF4 Pathway in the Liver and Induction of FGF21 in Young Goats Fed a Protein- and/or Phosphorus-Reduced Diet (Pathway Figure Optical Character Recognition, )
Study: PMC10138370
Link: https://pfocr.wikipathways.org/figures/PMC10138370__F6.html
